Organism: Macaca mulatta
Source: Gene Ontology annotations
Aspect: biological process
Evidence codes: IBA biological aspect of ancestor; IEA electronic annotation; ISS sequence or structural similarity

Genes annotated directly (3):
- POF1B (POF1B actin binding protein): involved in, IEA; IBA
- RAMP2 (receptor activity modifying protein 2): involved in, IEA; ISS
- OCLN (occludin): involved in, IEA; IBA

Genes annotated directly: involved in, IBA; IEA (4):
- CLDN1 (claudin 1)
- CLDN3 (claudin 3)
- FRMPD2 (FERM and PDZ domain containing 2)
- MARVELD2 (MARVEL domain containing 2)

Genes annotated directly: involved in, IEA (10):
DLG1 CDH5 MARVELD3 PECAM1 ECT2 ESAM MPP7 GRHL2 PAK2 RAB13

Genes annotated directly: involved in, IBA (20):
CLDN24 CLDN19 CLDN16 CLDN6 CLDN23 CLDN18 CLDN14 CLDN11 CLDN7 TBCD F6Z8S4 CLDN22 CLDN20 CLDN4 CDC45 CLDN8 CLDN15 OCEL1 CLDN10 CLDN25

GO term: bicellular tight junction assembly
The aggregation, arrangement and bonding together of a set of components to form a tight junction, an occluding cell-cell junction that is composed of a branching network of sealing strands that completely encircles the apical end of each cell in an epithelial sheet.
Identifier: GO:0070830
Synonyms: tight junction formation
Parent terms: is a tight junction assembly; part of apical junction assembly
